# CD8+ T cell, Epithelium

Organism: Mus musculus
Source: CellMarker 2.0
Tissue: Epithelium
Condition: normal

Marker genes (2):
- Cx3cr1 (C-X3-C motif chemokine receptor 1): experiment (PMID 32414833)
- Klrg1 (killer cell lectin-like receptor subfamily G, member 1): experiment (PMID 32414833)

Cell Ontology: CL:0000625
Papers: Early precursors and molecular determinants of tissue-resident memory CD8 T lymphocytes revealed by single-cell RNA sequencing +. Science immunology 2020 (PMID 32414833)
